# mitochondrial complex IV deficiency nuclear type 7

Organism: Danio rerio
Source: Alliance of Genome Resources disease annotations
Evidence codes: IEA electronic annotation

A COX deficiency, benign infantile mitochondrial myopathy that has material basis in homozygous mutation in the COX6B1 gene on chromosome 19q13.12.

Associated genes (1):
- cox6b1 (cytochrome c oxidase subunit 6B1): implicated via orthology, IEA based on COX6B1 (Hsa)

Identifier: DOID:0070494
Synonyms: MC4DN7
Parent terms: is a autosomal recessive disease; is a COX deficiency, benign infantile mitochondrial myopathy
